Synaptic term: postsynaptic spectrin-associated cytoskeleton
Species: Homo sapiens
Database: SynGO expert annotations, shown on human orthologs
Identifier: GO:0099189
Parent terms: under postsynaptic cytoskeleton

Genes annotated directly (1):
- SPTBN2 (spectrin beta, non-erythrocytic 2): (Intact tissue, Cultured neurons, Antibody, Electron Microscopy, Confocal) PMID 28576936
